TTF2 (transcription termination factor 2)
Homo sapiens, TransmiR v3, ChIP-seq

Level 1: binding at a predicted promoter (2):
hsa-mir-4793, hsa-mir-7-3
